Organism: Homo sapiens
Source: Harmonizome dataset CCLE Cell Line Gene CNV Profiles
Set type: cell line
Association: gene-cell line associations by copy number variation of gene across cell lines
Measurement: copy number variation by microarray

High copy number (748):
NANP, NRIP3, ASCL3, GINS1, CRLF3, CD93, THBD, C11orf16, CST11, CST13P, ZNF337, SSTR4, LINC00656, CSNK2A3, LINC01432, RPL27A, GZF1, NINL, LINC01122, TRIM66, NAPB, CST9L, SNORA3B, SNORA3A, TMEM9B,
CST9, AKIP1, NXT1, DENND2B, CST8, CSTL1, CST3, MIR4299, DKK3, USP47, GALNT18, MICAL2, LOC284788, FOXA2, LINC00261, FAM182B, PARVA, KIZ, NKX2-4, XRN2, TH, MIR483, IGF2, INS, IGF2-AS,
INS-IGF2, MIR4686, SBF2, NELL1, PAX1, NKX2-2, SBF2-AS1, SWAP70, LOC440028, IPO7, ZNF143, LOC644656, SNORA23, SCUBE2, KRT8P41, MIR5691, DENND5A, WEE1, IRAG1, AMPD3, ZBED5-AS1, EIF4G2, SNORD97, CTR9, ZBED5,
RNF141, MIR4485, MTRNR2L8, IRAG1-AS1, LYVE1, FUT9, STK33, TMEM41B, OR51A4, CST4, LOC643201, LOC100507387, MIR4740, LOC100134868, CDH19, FAM153B, TSPAN32, C11orf21, ASCL2, NPFFR1, VWA2, CCDC186, MIR2110, TDRD1, PPA1,
PTPN5, ZNF28, ZNF468, TMEM86A, LDHAL6A, SPTY2D1, MISFA, TSG101, UEVLD, TPH1, TNNT3, LDHC, MRGPRX3, SAA3P, SAA1, HPS5, SAA2-SAA4, MRGPRX4, SAA4, SAA2, LOC494141, KCNC1, MYOD1, SERGEF, DCDC2,
IGSF22, GTF2H1, LDHA, MIR4486, NAV2-AS4, E2F8, CSRP3, NAV2-AS5, ZDHHC13, MRGPRX2, SAAL1, MRPL23, MRPL23-AS1, MIR675, H19, IFITM10, CTSD, TNNI2, SYT8, PPP1R12A, ABCC8, KCNJ11, NCR3LG1, USH1C, SLC9A8,
LOC100126784, MIR4694, FAM99A, MIR4298, LSP1, OR7E14P, DBX1, PIK3C2A, RPS13, LINC00965, DUSP8, KRTAP5-AS1, KRTAP5-4, KRTAP5-1, KRTAP5-2, NUCB2, SCT, CDHR5, DRD4, C11orf58, FFAR3, MIR5011, B4GALT5, RNH1, FAM99B,
KRTAP5-6, RASSF7, LRRC56, HRAS, MIR210, MIR210HG, LMNTD2, IRF7, LDOC1, KRTAP5-3, BRSK2, TOLLIP-DT, MUC2, TOLLIP, MUC5B, DEAF1, POLR2L, RPLP2, PIDD1, TSPAN4, PNPLA2, SNORA52, CRACR2B, CD151, SLC25A22,
CEND1, MUC6, EPS8L2, LOC171391, TMEM80, CHID1, GATD1, AP2A2, PLEKHA7, KRTAP5-5, PHRF1, LOC143666, TALDO1, PGAM5, PXMP2, SLC6A5, POLE, JAZF1-AS1, AP5Z1, MIR4656, FOXK1, HTATIP2, ANKLE2, SPANXB1, ZDHHC4,
TRIM43, ZNF853, INTS15, ZNF12, SLC17A6, FANCF, HOXA1, HOXA2, HOTAIRM1, COXFA4, TAX1BP1, ANO5, GRID2IP, FAM220A, PRMT3, JAZF1, RAC1, KDELR2, SOX6, CYTH3, CHFR, GOLGA3, MIR148A, CREB5, PMS2CL,
CALCB, DAGLB, NPY, SNX10, CBX3, KIAA0087, HNRNPA2B1, LINC02860, LOC441204, NFE2L3, RNF216P1, PAPOLB, RADIL, RBAKDN, RBAK-RBAKDN, RBAK, MMD2, SKAP2, OSBPL3, HOXA13, HOXA11, HOXA11-AS, HOTTIP, CRPPA-AS1, GSDME,
HOXA10-AS, HOXA5, HOXA10, HOXA4, HOXA3, HOXA9, HOXA10-HOXA9, HOXA6, HOXA7, HOXA-AS3, MIR196B, PALS2, BAHCC1, PTH, MIOS, RPA3, UMAD1, SCIN, COPB1, BZW2, NUP42, AIMP2, ARL4A, TMEM106B, EIF2AK1,
USP42, CCDC179, OCM, SVIP, GAS2, SLC29A4, CCDC126, CLK2P1, FAM221A, TRA2A, RPS2P32, MALSU1, GPNMB, IGF2BP3, PHF14, CYCS, NPVF, SPMIP4, MEOX2, CALCA, PER3P1, CYP2R1, PRPS1L1, SNX13, INSC,
PSMA1, LOC100506178, IL6, TSPAN13, TOMM7, C1GALT1, EVX1, ZNF815P, SNORD93, HIBADH, ICA1, GLCCI1, AHR, SOSTDC1, ANKMY2, HYCC1, ZNF10, SP4, RPL23P8, SP8, WIPI2, ABCB5, RNF216-IT1, TNRC18, ZNF605,
AGR2, TMEM196, FERD3L, CDCA7L, PDE3B, FAM66B, BMAL1, BTBD10, RNF216, LRRC72, COL28A1, TWIST1, MACC1-AS1, ZNF268, MACC1, KLHL7, ACTB, RRAS2, FSCN1, FBXL18, MIR589, THSD7A, NXPH1, RAPGEF5, RPL6,
MIR3146, POLR1F, AGR3, FAR1, LOC100131257, ZNF26, CRPPA, CHL1, NAV2, ZNF140, PMS2, VWDE, KLHL7-DT, DGKB, ITGB8, SCAPER, OAS3, OAS2, SGCZ, DNAH11, SPON1, OAS1, RPH3A, LINC00305, SERPINB8,
HMSD, SERPINB10, NAA25, SERPINB2, STK31, PLBD2, TRAFD1, LHX5, SDSL, SDS, LOC400654, CBLIF, HECTD4, C11ORF48, CSKMT, SNORA57, UQCC3, UBXN1, OR4D11, OR4D9, OR4D10, LOC284294, SLC22A6, TRERF1, ZNF890P,
TSG1, RBM19, MS4A8, ZNF84, EPHA7, CFAP73, SLC8B1, DDX54, RITA1, DRC10, TPCN1, DTX1, MRPS10, GUCA1B, OR5AN1, OR5A2, STEAP1B, MRPL16, OR5A1, TCN1, OR10V2P, MS4A2, MS4A3, OOSP2, OR4D6,
LRRN4CL, GANAB, INTS5, ROM1, TUT1, B3GAT3, EEF1G, MTA2, EML3, MS4A10, MS4A15, CCZ1, GNG3, LINC00958, TEFM, SCGB1D1, SCGB2A1, HDAC9, MANEA, SNHG1, CHRM1, SLC3A2, SNORD31, SNORD27, SNORD25,
SNORD26, SNORD29, SNORD22, SNORD28, SNORD30, SLC22A8, CCND3, GUCA1A, TAF8, C6orf132, CDH20, ADM, RNU6-16P, PGA3, MS4A6E, SERPINB7, MS4A14, MS4A7, STX5, LINC00301, MS4A12, MS4A5, MS4A13, MIR548AV, MS4A1,
INCENP, OR4S1, RASAL1, STX3, TKFC, CYB561A3, TMEM138, DDB1, MIR3162, OR10V1, MPEG1, DTX4, FAM111A, TMEM216, CPSF7, TEAD1, FAM111B, OR5M10, RASSF10, SCGB1D4, BSCL2, SLC22A24, MS4A6A, SLC15A3, CD5,
TMEM109, PRPF19, VPS37C, CD6, TMEM132A, ZP1, CCDC86, PTGDR2, OR5M11, SERPINB5, PHLPP1, SERPINB12, SERPINB13, SERPINB4, ZCCHC2, VPS4B, KDSR, SCGB1D2, PGA4, NXF1, WDR74, MS4A4A, TBX5, TBX5-AS1, PTPN11,
SERPINB11, OR6Q1, OR4C3, TNFRSF11A, OSBP, PATL1, DPRXP4, ADAP2, GLYATL1, OR5M1, OR5M8, RELCH, SUZ12, OR9I1, SYT13, MOB2, OR9Q2, OR4C13, RNF152, MIR4733, TBX3, TMEM223, TAF6L, TMEM179B, RNF135,
BTBD18, SELENOH, CHST1, LOC100507384, SH3GL1P1, SNORD67, DKFZp434L192, POLR2G, P2RX3, VWCE, OR5B17, SDHAF2, OR9Q1, MIR193A, MIR4725, MIR365B, OR5B12, OR5B3, OR5B2, SLC43A1, RTN4RL2, OR5B21, LRRC10B, MIR4488, SYT7,
SAXO4, RPLP0P2, OR4C11, PRG2, CREB3L1, APLNR, OR5AR1, OR9G9, OR9G1, OR5AP2, LRP4, HNRNPUL2, OR10W1, ARGFXP2, GLYATL2, AHNAK, GLYAT, OR1S1, OR1S2, OR10Q1, CNOT12, SSRP1, CNTF, ZFP91, ZFP91-CNTF,
TIMM10, OR4C12, PIGN, SCGB1A1, LOC441601, PIK3CA, FSHB, PSMC3, SLC39A13, RAPSN, CELF1, LRP4-AS1, OR5M3, OR5M9, LINC02716, MTCH2, PACSIN3, SLC22A25, OR4X2, OR4X1, MIR5582, LOC650226, CDH7, FREY1, MAPK8IP1,
PGA5, EIF3M, UTP6, WT1-AS, CRY2, PHF21A, LARGE2, PEX16, PRG3, CTNND1, OR8U3, OR4B1, MIR4724, OR9G4, SCGB2A2, BCL2, ARFGAP2, LPXN, SLC43A3, CHRM4, DGKZ, MIR4688, MDK, MIR3160-1, MIR3160-2,
HNRNPUL2-BSCL2, LRRC55, MED19, TMX2, ZDHHC5, PRDM11, UBE2L6, SMTNL1, RHOT1, TTC9C, LOC221122, TP53I11, SLC35C1, SERPING1, CLP1, TSPAN18, LUZP2, LOC646813, SPI1, KBTBD4, NDUFS3, PTPMT1, FAM180B, C1QTNF4, OR8J1,
OR8K1, LRRC37B, OR8U1, MYBPC3, DAGLA, MYRF-AS1, WT1, COPRS, SLC22A10, MYRF, ARL14EP, MIR610, KIF18A, HARBI1, PRRG4, CCDC73, MIR632, IMMP1L, ZNF207, PHKG1, SUMF2, RAB3IL1, NARS1, FECH, ONECUT2,
ST8SIA3, DNAJC24, THOC3, ATAD5, BOD1L2, LINC-ROR, RCN1, YPEL4, MIR130A, MIR1908, FADS2, OR4C15, SLC22A9, AGBL2, DDB2, ACP2, NR1H3, OR5AK2, OR8K3, OR8H1, TMX2-CTNND1, MADD, OR4A15

Low copy number (744):
SEMA4C, KIF21B, LINC00642, ARMH4, LOC150776, WFDC1, LOC100129617, SDR42E1, GAN, ABCA4, PTPRO, KLHL36, SLC22A3, COQ8B, MLYCD, MIR4720, DNAAF1, RPL10L, GUCA2A, NRDC, HSBP1, SLC13A4, SNAPC4, KC6, GAB1,
SLC35F4, LOC286359, FAM178B, HSDL1, THOC2, TRNP1, TENT5B, DYNLRB2, PSMD7, LINC01096, NKX3-2, LINC01097, MIR5091, CPEB2, C1QTNF7, BOD1L1, RBMX2, SLC25A14, GPR119, UTP14A, RAB33A, ENOX2, ZDHHC9, IGSF1, OR13H1,
ETDB, SMIM10L2B, ZNF449, SMIM10L2A, INTS6L, CD40LG, HTATSF1, BRS3, MIR934, ARHGEF6, CD38, CLRN2, ZBED11, BST1, FGFBP2, TAPT1, FGFBP1, GPR101, FHL1, ADGRG4, MAP7D3, MED28, DCAF16, NCAPG, TAPT1-AS1,
SNORD61, RBMX, LAP3, FAM184B, CMTR2, HCCAT5, NAA20, INSM1, GCSH, CMC2, CENPN, ATMIN, KCNG4, CRNKL1, MAF, MIR572, HS3ST1, MIR548I2, DRD5, MIR3138, HSP90AB2P, USP17L9P, USP17L10, USP17L18, USP17L15,
USP17L22, USP17L28, USP17L20, USP17L17, USP17L12, USP17L21, USP17L13, USP17L27, USP17L24, USP17L11, USP17L5, USP17L25, USP17L26, USP17L30, USP17L6P, USP17L19, USP17L29, RAB28, SYF2, RSRP1, STMP1, ALKBH4, POLR2J, MIR5090, LRWD1,
MIR4467, CHST4, ZNF19, ZNF23, MARVELD3, TAT, ZNF821, ATXN1L, IST1, SNORA70D, PHLPP2, SNORD71, MIR4719, MON1B, CLEC3A, MBTPS1, KDF1, SFN, NUDC, PDIK1L, FAM110D, ZNF593, LOC646471, MTFR1L, SELENON,
CD52, MIR3917, AUNIP, PAQR7, TRIM63, SLC30A2, LDLRAP1, STMN1, CATSPER4, CNKSR1, SH3BGRL3, UBXN11, CRYBG2, CEP85, EXTL1, PAFAH2, HMGN2, RPS6KA1, MIR1976, CCDC88C, CC2D2A, HTRA3, TRMT44, ACOX3, FLJ36777,
GRPEL1, CFAP184, LOC100129931, TADA2B, MIR4798, MIR4454, JAKMIP1, MIR378D1, MRFAP1L1, BLOC1S4, S100P, LOC93622, MRFAP1, KIAA0232, LOC650293, HMX1, CRMP1, LINC01587, MSX1, MACO1, GPATCH3, GPN2, QDPR, PMFBP1, MIR4274,
MPHOSPH6, MIR4263, CIBAR2, GABARAPL2, KIAA0513, ZFP1, GSE1, GINS2, FENDRR, MIR1910, IGSF21, BCO1, FLJ30679, LOC146513, DSEL, SPOCK1, LRRC38, CHST5, HSD17B2, ZDHHC22, FOXC2, LDHD, CLMB, MLKL, MTHFSD,
FOXF1, LINC00917, MIR3182, COTL1, ZNRF1, MEAK7, FA2H, FOXL1, MAP1LC3B, CPEB2-DT, LINC01085, PRR32, DCAF12L1, ARHGAP36, SMARCA1, ZNF280C, CRISPLD2, SASH3, AIFM1, APLN, XPNPEP2, BCORL1, PKD1L2, RAP2C, STK26,
HPRT1, PHF6, MIR542, MIR503, MIR450B, MIR424, MIR503HG, MIR450A1, MIR450A2, LINC00629, PLAC1, RTL8C, RTL8B, SMIM10, RTL8A, CT55, ZNF75D, LINC00892, MMGT1, SLC9A6, CT45A6, FER1L4, WDR1, CAMK2D, NECAB2,
ZNF518B, CFAP61, AP1G1, TXNL4B, CAMP, MIR4443, CDC25A, NME6, SPINK8, ZNF589, TREX1, TMA7, PLXNB1, CCDC51, ATRIP, NUDT7, TMX3, UCN2, SHISA5, SYCE1L, LOC100506172, NR0B2, ZDHHC18, PIGV, MAN1C1,
MST1, APEH, BSN, BSN-DT, DHDDS, ZNF683, LIN28A, CDHR4, GMPPB, RNF123, AMIGO3, MIR5193, INKA1, UBA7, MST1R, MON1A, CAMKV, TRAIP, IMPDH2, WDR6, MIR425, DALRD3, MIR191, NDUFAF3, P4HTM,
SLC25A20, MIR4793, IP6K2, PRKAR2A, ACSL5, SLC26A6, TMEM89, CELSR3, FBXL5, DEFB131A, PREX2, NFIC, LOC285484, WFS1, MAN2B2, TBC1D14, VAT1L, CYTL1, TRPC2, TANC2, RALGAPA2, NR3C2, KARS1, TERF2IP, PCSK9,
GPR31, RNASET2, MIR1913, MIR3939, LOC100289495, MPC1, TBXT, PRR18, SFT2D1, LINC00602, RFWD3, ADAT1, LOC727710, TRABD2B, SHISA9, SH2D1A, CPE, LOC400548, LINC00311, CFDP1, TMEM170A, ACACB, ZDHHC7, XIAP, FAHD2B,
MIR5093, C16orf95, THADA, LOC100129520, USP26, MBNL3, HS6ST2-AS1, TFDP3, MIR18B, MIR106A, MIR20B, MIR92A2, MIR19B2, MIR363, CCDC160, MOSPD1, PABIR3, PABIR2, VGLL1, SAGE1, THRA, LPAL2, GLIS1, RIN2, KIF9,
PTPN23, KLHL18, CSPG5, IP6K1, FBXW12, HPGDS, LOC283922, SETD2, DHODH, CCDC102B, COL7A1, MIR711, UQCRC1, QARS, RBM5, RBM5-AS1, IFRD2, NAA80, HYAL3, GNAI2, SEMA3B, LSMEM2, MIR4787, C3orf18, HEMK1,
CISH, ARIH2OS, ARIH2, CTRB1, AFAP1-AS1, NFAM1, LINC00473, WDR59, RPS6KA2-IT1, GLG1, CTRB2, EMC8, PTCHD1-AS, OSGIN1, ABCC6P1, ELF4, DCAF12L2, GPC4, PLG, AGPAT4-IT1, LCORL, AGPAT4, ELP6, MIR1226, MAP3K4,
GRHL2, IHO1, GPX1, CIMIP7, USP19, LAMB2P1, LAMB2, KLHDC8B, CCDC71, ARID1A, ADAMTS18, NICN1, AMT, TCTA, POLR2J3, DAG1, PFKFB4, QRICH1, GPER1, ME2, ALDH3A1, UPK3BL1, POLR2J2, GNAT1, SEMA3F,
SLC38A3, ZMYND10, CYB561D2, TMEM115, NPRL2, HYAL2, TUSC2, RASSF1, MAPKAPK3, RASA4, SPDYE2B, SPDYE2, ITPRIP, CAHM, GPR78, AFAP1, LINC01630, MIR4271, C3orf62, USP10, ACYP2, CEP43, AFDN, AFDN-DT, LOC643542,
ASB2, PRDM16, TMEM231, ZCCHC14, CAMTA1, FRMD7, TCP10L2, C16orf46, KIF9-AS1, DHX30, SMARCC1, CLNK, CTIF, PKD1L3, HP, HPR, ELAC1, HYAL1, RBM6, CPZ, TMEM50A, NCKIPSD, IQSEC3, DKFZp451B082, SLC25A21,
PSAPL1, SDC1, DACT2, USP4, TBP, PDCD2, PSMB1, LOC154449, MIR4644, DLL1, FAM120B, BCAR1, KDM4B, COX4I1, SH3BP5L, HGC6.3, TCP10L3, TTLL2, KIF25, C6orf118, PINX1, GPC3, FRMD1, MYO10, MRO,
CNTNAP4, CACNA2D2, C6orf120, DYNLT2, PHF10, ERMARD, THBS2, PACRG-AS1, SH3TC1, EVC, EVC2, PLEKHA6, CCR6, TAF1C, MAPK4, ACTRT1, CT45A5, PDE10A, PLCG2, CHD6, PRKN, RBP3, LINC00242, BTN2A1, LPA,
CROCC, STX18-AS1, UNC93A, CALB2, SLC38A8, CHST6, LINC00673, FIRRE, HS6ST2, MAP4, ARHGAP15, RHOA, DOCK3, CLEC18B, ANKRD20A4P, ASNS, MGC72080, ADAMTS20, DCC, ABLIM2, RAPGEF1, LDB2, PROM1, MYO5B, BABAM2,
LOC100132352, RHCE, LINC00574, MIR591, SEM1, DLX5, SDHAF3, DLX6-AS1, DLX6, MEX3C, STAG2, SPRYD3, ATP2C2, KCNB2, CHLSN, PIK3R1, OCM2, LOC100506136, TAC1, COL18A1, QKI, BRI3, BHLHA15, DOK6, D2HGDH,
GAL3ST2, CALHM2, HYDIN, EYA1, CDH13, VPS13B, GTF2H3, WDR27, BAIAP2L1, SLC25A13, TECPR1, SV2C, LINC01558, PDCD11, CA10, LOC440896, PDE4D, ADAD2, SPATA31A6, SMOC2, CDYL2, RPS17, GOLGA6L9, PRMT2, OCRL,
FAM27B, ZFHX3, CMIP, PTGER4P2-CDK2AP2P2, ZNG1F, FOXD4L6, SIPA1L3, TENM1, AQP7P1, DYNC1I1, LTBP1, MARCHF1, PGM5P2, NOMO1, NPIPA1, ARHGAP11B, APBA1, DAB1, MUC4, SMAD4, FBXO31, GOLGA6L4, ENTREP2, NAALADL2-AS3, HDAC4,
KCNAB1, PLCB4, IMMP2L, LOC100288637, IRF8, GDNF, ALOX5AP, METRNL, C5orf22, MIR4279, MACROD2-AS1, TTC33, PTGER4, SNORD72, LOC100506548, RPL37, MROH2B, AJAP1, DLGAP1, ANXA2R, LOC100132356, PAIP1, LOC153684, RICTOR, SELENOP,
DAB2, ANKRD20A1, EGFLAM-AS4, CT45A1, HMGCS1, CCL28, TMEM267, NIM1K, DROSHA, LOC648987, C5orf34, RIMOC1, FBXO4, CCDC152, PTPRN2, NNT, PRKAA1, OSMR, GHR, MIR3650, LIFR, LOC646214, ZBTB35, CHEK2P2, CD300LD,
CD300LD-AS1, FYB1, CARD6, EGFLAM, OXCT1, ASB9, PPP2R2C, KRT75, SORCS2, KSR1, C9, CXADRP2, PLCXD3, IRX2-DT, CT45A3, CT45A2, CD300E, COL23A1, VAC14

Gene list: GSS
A immortal human stomach-derived cell line cell that has the characteristics: Human gastric cancer cell line derived from metastasis at liver. (Cell Line Ontology, CLO_0050795)
